Organism: Homo sapiens
Source: Harmonizome dataset PFOCR Pathway Figure Associations 2024
Set type: pathway
Association: protein-pathway associations extracted from figures in published literature
Measurement: association by literature curation

Genes (14):
- MYD88 (MYD88 innate immune signal transduction adaptor)
- TLR9 (toll like receptor 9)
- NOD1 (nucleotide binding oligomerization domain containing 1)
- TLR3 (toll like receptor 3)
- TRAF6 (TNF receptor associated factor 6)
- TLR4 (toll like receptor 4)
- NOD2 (nucleotide binding oligomerization domain containing 2)
- TIRAP (TIR domain containing adaptor protein)
- TLR2 (toll like receptor 2)
- TLR5 (toll like receptor 5)
- IRF3 (interferon regulatory factor 3)
- IK (IK cytokine)
- TRAF3 (TNF receptor associated factor 3)
- TLR1 (toll like receptor 1)

Gene set: PMC3231924__F1
Simplified scheme for TLR signaling in enterocytes (Pathway Figure Optical Character Recognition, )
Study: PMC3231924
Link: https://pfocr.wikipathways.org/figures/PMC3231924__F1.html
